isolated dystonia
Homo sapiens, GenCC gene-disease validity submissions

Identifier: MONDO:0015494

Genes (1):
- VPS16 (VPS16 core subunit of CORVET and HOPS complexes): limited (autosomal recessive, Ambry Genetics)
